microRNA set: negative regulation of DNA replication
Species: Homo sapiens
Database: miEAA, miRPathDB GO Biological process mature

microRNAs (5):
hsa-miR-223-3p, hsa-miR-92a-1-5p, hsa-miR-193b-3p, hsa-miR-34a-5p, hsa-miR-182-5p
